nephrocalcinosis
Caenorhabditis elegans, Alliance of Genome Resources disease annotations

A condition characterized by calcification of the renal tissue itself. It is usually seen in distal RENAL TUBULAR ACIDOSIS with calcium deposition in the DISTAL KIDNEY TUBULES and the surrounding interstitium. Nephrocalcinosis causes RENAL INSUFFICIENCY.

Identifier: DOID:12679
Synonyms: kidney disorder involving deposition of calcium and oxalate or phosphate in the renal tubules; nephrocalcinoses
Parent terms: is a calcinosis; is a kidney disease
Child terms with annotated genes: amelogenesis imperfecta type 1G (1); SHORT syndrome (1); low molecular weight proteinuria with hypercalciuric nephrocalcinosis (1); midface hypoplasia, hearing impairment, elliptocytosis, and nephrocalcinosis (1)
Evidence codes: IEA electronic annotation

Associated genes (3):
- bet-1 (Bromodomain-containing protein bet-1): implicated via orthology, IEA based on Brd4 (Mmu)
- bet-2 (Bromo domain-containing protein): implicated via orthology, IEA based on Brd4 (Mmu)
- F13C5.2 (Bromo domain-containing protein): implicated via orthology, IEA based on Brd4 (Mmu)

Further genes annotated to more specific terms (4):
clh-5, famk-1, R166.3, aap-1
